# LINC00303

Organism: Homo sapiens
Source: Enrichr library lncHUB lncRNA Co-Expression
Set type: genes whose expression correlates most with the named gene across public RNA-seq samples
Resource: https://amp.pharm.mssm.edu/lnchub/

Genes (100):
- ANAPC4 (anaphase promoting complex subunit 4)
- APCDD1 (APC down-regulated 1)
- ARHGAP8 (Rho GTPase activating protein 8)
- ASCL5 (achaete-scute family bHLH transcription factor 5)
- ASPSCR1 (ASPSCR1 tether for SLC2A4, UBX domain containing)
- ASRGL1 (asparaginase and isoaspartyl peptidase 1)
- BCL2L2-PABPN1 (BCL2L2-PABPN1 readthrough)
- CATSPER4 (cation channel sperm associated 4)
- CLK2 (CDC like kinase 2)
- COL27A1 (collagen type XXVII alpha 1 chain)
- CST1 (cystatin SN)
- DACT2 (dishevelled binding antagonist of beta catenin 2)
- DCST2 (DC-STAMP domain containing 2)
- DKK4 (dickkopf Wnt signaling pathway inhibitor 4)
- DLX5 (distal-less homeobox 5)
- DLX6 (distal-less homeobox 6)
- DPM3 (dolichyl-phosphate mannosyltransferase subunit 3, regulatory)
- EFNA4 (ephrin A4)
- ELP3 (elongator acetyltransferase complex subunit 3)
- EMX2 (empty spiracles homeobox 2)
- ERICH2 (glutamate rich 2)
- ERVMER34-1 (endogenous retrovirus group MER34 member 1, envelope)
- FAM193A (family with sequence similarity 193 member A)
- FGF20 (fibroblast growth factor 20)
- FOXI3 (forkhead box I3)
- FZD10 (frizzled class receptor 10)
- GAD1 (glutamate decarboxylase 1)
- GPCPD1 (glycerophosphocholine phosphodiesterase 1)
- GSC (goosecoid homeobox)
- GTF3C5 (general transcription factor IIIC subunit 5)
- HOXB5 (homeobox B5)
- HOXB6 (homeobox B6)
- IDUA (alpha-L-iduronidase)
- IHH (Indian hedgehog signaling molecule)
- INTS3 (integrator complex subunit 3)
- KIZ (kizuna centrosomal protein)
- KRTCAP2 (keratinocyte associated protein 2)
- LARGE2 (LARGE xylosyl- and glucuronyltransferase 2)
- LHFPL7 (LHFPL tetraspan subfamily member 7)
- LIMS3 (LIM zinc finger domain containing 3)
- LIMS4 (LIM zinc finger domain containing 4)
- MEX3A (mex-3 RNA binding family member A)
- MINAR2 (membrane integral NOTCH2 associated receptor 2)
- MSX1 (msh homeobox 1)
- MSX2 (msh homeobox 2)
- MTRNR2L8 (MT-RNR2 like 8 (pseudogene))
- MYH7B (myosin heavy chain 7B)
- NFILZ (NFIL3 like basic leucine zipper)
- NKD1 (NKD inhibitor of Wnt signaling pathway 1)
- NPIPB11 (nuclear pore complex interacting protein family member B11)
- NTPCR (nucleoside-triphosphatase, cancer-related)
- NUDT17 (nudix hydrolase 17)
- OBP2B (odorant binding protein 2B)
- OR10G3 (olfactory receptor family 10 subfamily G member 3)
- OR1K1 (olfactory receptor family 1 subfamily K member 1)
- OR2F2 (olfactory receptor family 2 subfamily F member 2)
- OR2T27 (olfactory receptor family 2 subfamily T member 27)
- OR2T34 (olfactory receptor family 2 subfamily T member 34)
- OR2Z1 (olfactory receptor family 2 subfamily Z member 1)
- OR4C12 (olfactory receptor family 4 subfamily C member 12)
- OR4D11 (olfactory receptor family 4 subfamily D member 11)
- OR4D5 (olfactory receptor family 4 subfamily D member 5)
- OR4D9 (olfactory receptor family 4 subfamily D member 9)
- OR52B2 (olfactory receptor family 52 subfamily B member 2)
- OR5C1 (olfactory receptor family 5 subfamily C member 1)
- P2RY11 (purinergic receptor P2Y11)
- PCNX2 (pecanex 2)
- PCP2 (Purkinje cell protein 2)
- PIAS3 (protein inhibitor of activated STAT 3)
- PLA2G2C (phospholipase A2 group IIC)
- PPIAL4H (peptidylprolyl isomerase A like 4H)
- PPOX (protoporphyrinogen oxidase)
- PROP1 (PROP paired-like homeobox 1)
- PRR5-ARHGAP8 (PRR5-ARHGAP8 readthrough)
- PTCH2 (patched 2)
- RANBP17 (RAN binding protein 17)
- RANGRF (RAN guanine nucleotide release factor)
- RASL11B (RAS like family 11 member B)
- RBP1 (retinol binding protein 1)
- RHEX (regulator of hemoglobinization and erythroid cell expansion)
- RNF183 (ring finger protein 183)
- SLC25A35 (solute carrier family 25 member 35)
- SOX13 (SRY-box transcription factor 13)
- SOX17 (SRY-box transcription factor 17)
- SP5 (Sp5 transcription factor)
- STK36 (serine/threonine kinase 36)
- STX18 (syntaxin 18)
- SYCE1L (synaptonemal complex central element protein 1 like)
- TMEM89 (transmembrane protein 89)
- TMEM9 (transmembrane protein 9)
- TRAF3IP2 (TRAF3 interacting protein 2)
- TRAPPC12 (trafficking protein particle complex subunit 12)
- TRIM11 (tripartite motif containing 11)
- TTC21A (tetratricopeptide repeat domain 21A)
- UBE2D2 (ubiquitin conjugating enzyme E2 D2)
- UBQLNL (ubiquilin like)
- WNT6 (Wnt family member 6)
- YJU2B (YJU2 splicing factor homolog B)
- ZNF133 (zinc finger protein 133)
- ZNF692 (zinc finger protein 692)
